# RP11-383J24.5

Organism: Homo sapiens
Source: miEAA, NPInter precursor

microRNAs (2):
hsa-mir-137, hsa-mir-32
